Pancreatic cell, Pancreas
Mus musculus, CellMarker 2.0

Papers: Single-cell patterning and axis characterization in the murine and human definitive endoderm. Cell research 2020 (PMID 33106598)
Tissue: Pancreas
Condition: normal

Marker genes (1):
- Pdx1 (pancreatic and duodenal homeobox 1): experiment (PMID 33106598)
